Organism: Homo sapiens
Source: Harmonizome dataset DisGeNET Gene-Disease Associations
Set type: disease
Association: gene-disease associations curated from genetic association studies
Measurement: genetic association by data aggregation from genome-wide association and other genetic association studies

Genes (69):
PRKAA1, IL10, AKT1, VPS51, PIK3CA, SLC2A4, NECTIN3, GCG, GRM2, EIF2AK3, RGS14, PLTP, BDNF, PSEN2, ITIH4, IL1A, ADA, PIK3CB, KL, PRKAB1, POFUT3, NAMPT, CREB1, IL1B, ACHE,
EPO, VEGFA, PRKAA2, NFE2L2, SIRT3, APBA1, HMOX1, ADIPOR1, APP, TNF, GDNF, PTK2B, TLR4, HDAC3, ACE, PIK3CG, ANGPT2, NR3C2, TLR2, ESR1, PARP1, GABPA, COL11A2, EIF2AK4, NRGN,
PIK3CD, FOS, PYCARD, PPIF, JAK2, IL6, APOE, CHI3L1, PPID, GRIN2B, COMT, STAT3, VGF, TYMS, GRP, GABBR1, INSR, GRIA2, ESR2

Gene list: Memory Dysfunction
Link: https://www.disgenet.org/browser/0/1/0/C3887551
